microRNA: rno-miR-223-3p
Species: Rattus norvegicus
Database: miRDB v6.0
Method: targets predicted by MirTarget, scored from 50 to 100; a score above 80 is most likely real

Predicted targets, score 80 to 90 (42):
Ahctf1, Cacybp, Capn6, Chrna5, Cnep1r1, Col13a1, Desi2, Elk4, Eva1a, F3, Gpr22, Hook1, Hpgd, Kctd4, Klhl14, Lpxn, Mospd1, Mpz, Mtarc1, Ndufab1, Nfat5, Nhlh2, Nmrk1, Pcsk1, Pds5b,
Phka1, Pkn2, Ptprcap, Relch, Rnf14, Rps6kb1, S100pbp, S1pr1, Slc46a2, Slc7a3l1, Slc7a6, Smurf2, Stim1, Tent5d, Tmem170a, Uspl1, Zfp68

Predicted targets, score 90 to 100 (29):
- Ddit4 (DNA-damage-inducible transcript 4)
- Serinc4 (serine incorporator 4)
- Mthfs (methenyltetrahydrofolate synthetase)
- Cdk17 (cyclin-dependent kinase 17)
- Diaph3 (diaphanous-related formin 3)
- Man1a2 (mannosidase, alpha, class 1A, member 2)
- Nfib (nuclear factor I/B)
- Arvcf (ARVCF, delta catenin family member)
- Siah1 (siah E3 ubiquitin protein ligase 1)
- Alcam (activated leukocyte cell adhesion molecule)
- Anks1b (ankyrin repeat and sterile alpha motif domain containing 1B)
- Hao2 (hydroxyacid oxidase 2)
- Phf20l1 (PHD finger protein 20-like 1)
- Fbxo8 (F-box protein 8)
- Acsl3 (acyl-CoA synthetase long-chain family member 3)
- Cxcl10 (C-X-C motif chemokine ligand 10)
- Slc4a4 (solute carrier family 4 member 4)
- Gpr155 (G protein-coupled receptor 155)
- Pou6f2 (POU class 6 homeobox 2)
- Usp40 (ubiquitin specific peptidase 40)
- Cbfb (core-binding factor subunit beta)
- Igf1r (insulin-like growth factor 1 receptor)
- Ube2a (ubiquitin-conjugating enzyme E2A)
- Ttc14 (tetratricopeptide repeat domain 14)
- Acvr2a (activin A receptor type 2A)
- Cks1b (CDC28 protein kinase regulatory subunit 1B)
- Hsp90b1 (heat shock protein 90 beta family member 1)
- Gmcl1 (germ cell-less 1, spermatogenesis associated)
- Inpp4a (inositol polyphosphate-4-phosphatase type I A)
